# LNCBRM (lncRNA SMARCA2 (BRM) associated)

Organism: Homo sapiens
Source: LncTarD

Positively regulated targets (1):
- TPT1 (tumor protein, translationally-controlled 1): Colorectal cancer, ceRNA(miR-204-3p), cell proliferation(+);cell invasion(+);cell migration(+); PMID 30563768
